# malE OE iModulon

Organism: Escherichia coli K-12 MG1655
Source: iModulonDB, dataset precise815
Method: independent component analysis of an RNA expression compendium
Expression variance explained: 0.13%

Member genes:
- malE (b4034): maltose ABC transporter periplasmic binding protein [Inorganic ion transport and metabolism]

Category: Carbon Metabolism
